Organism: Homo sapiens
Source: Harmonizome dataset DisGeNET Gene-Disease Associations
Set type: disease
Association: gene-disease associations curated from genetic association studies
Measurement: genetic association by data aggregation from genome-wide association and other genetic association studies

Genes (15):
- SDHC (succinate dehydrogenase complex subunit C)
- MDH2 (malate dehydrogenase 2)
- DLST (dihydrolipoamide S-succinyltransferase)
- TMEM127 (transmembrane protein 127)
- VHL (von Hippel-Lindau tumor suppressor)
- SDHA (succinate dehydrogenase complex flavoprotein subunit A)
- SDHB (succinate dehydrogenase complex iron sulfur subunit B)
- CCND1 (cyclin D1)
- MAX (MYC associated transcriptional regulator X)
- SDHD (succinate dehydrogenase complex subunit D)
- FH (fumarate hydratase)
- RET (ret proto-oncogene)
- KIF1B (kinesin family member 1B)
- SLC25A11 (solute carrier family 25 member 11)
- SDHAF2 (succinate dehydrogenase complex assembly factor 2)

Gene list: Capillary Hemangioma Of Retina
Link: https://www.disgenet.org/browser/0/1/0/C0730303
